Organism: Mus musculus
Source: miEAA, GO Annotations indirect mature

microRNAs (25):
mmu-miR-1264-3p, mmu-miR-132-3p, mmu-miR-136-5p, mmu-miR-149-5p, mmu-miR-181a-5p, mmu-miR-1955-3p, mmu-miR-22-3p, mmu-miR-223-3p, mmu-miR-3074-1-3p, mmu-miR-3086-3p, mmu-miR-30e-5p, mmu-miR-324-3p, mmu-miR-340-5p, mmu-miR-3473c, mmu-miR-362-5p, mmu-miR-370-3p, mmu-miR-425-5p, mmu-miR-541-5p, mmu-miR-669f-3p, mmu-miR-683, mmu-miR-714, mmu-miR-743a-3p, mmu-miR-743b-3p, mmu-miR-7b-5p, mmu-miR-9-5p

microRNA set: inositol metabolic process (GO:0006020)
